Gene set: ZNF131
Species: Homo sapiens
Database: Harmonizome dataset Pathway Commons Protein-Protein Interactions
Description: zinc finger protein 131.  (NCBI Entrez Gene Database, 7690)
Link: http://www.ncbi.nlm.nih.gov/gene/7690
Set type: interacting protein
Association: protein-protein associations from low-throughput or high-throughput protein-protein interaction data
Measurement: association by data aggregation

Genes (14):
BAP1, CBX4, ESR1, KPNA2, KPNA3, KPNA6, MORF4L1, MORF4L2, SUMO1, SUMO2, SUMO3, UBC, UHRF2, WDR26
